Gene list: absent photoreceptor outer segment
Species: Mus musculus (genes given as human orthologs)
Database: Harmonizome dataset MPO Gene-Phenotype Associations
Description: absence of the photoreceptor region that is rich in the visual pigment rhodopsin (Mammalian Phenotype Ontology, MP_0008585)
Link: http://www.informatics.jax.org/searches/Phat.cgi?id=MP:0008585
Set type: phenotype
Association: gene-phenotype associations from phenotyping studies of knockout mice
Measurement: association by various assays depending on phenotype

Genes (15):
- OAT (ornithine aminotransferase)
- RS1 (retinoschisin 1)
- PRPH2 (peripherin 2)
- ARL6 (ARF like GTPase 6)
- AHI1 (Abelson helper integration site 1)
- RHO (rhodopsin)
- CLCN7 (Cl-/H+ antiporter 7)
- SEMA4A (semaphorin 4A)
- PDE6B (phosphodiesterase 6B)
- TULP1 (TUB like protein 1)
- ARL3 (ARF like GTPase 3)
- RPGRIP1 (RPGR interacting protein 1)
- CRX (cone-rod homeobox)
- MITF (melanocyte inducing transcription factor)
- PDE6A (phosphodiesterase 6A)
